ARNT (Homo sapiens): relations recorded in curated interaction databases

ARNT interacts with ADH5 (IntAct/BioGRID) [PMID 21988832]; ADSL (BioGRID) [PMID 27684187]; AHR (BIND/IntAct/BioGRID/HPRD) [PMID 7488247, 7628454, 8065341, 8384309, 8619634, 8621524 and 23 more]; AHRR (BioGRID/HPRD) [PMID 9887096]; AIP (BioGRID/HPRD) [PMID 9111057, 11259606]; AKT1 (BioGRID) [PMID 15833858, 28205554]; AR (BioGRID) [PMID 19815066, 35785414]; ARL14 (BioGRID) [PMID 27107012]; ARNT2 (HPRD) [PMID 8927054]; ARPC2 (BioGRID) [PMID 27684187]; ASF1A (BioGRID) [PMID 34079125]; BAG2 (BioGRID) [PMID 33961781]; BCAT1 (IntAct/BioGRID) [PMID 26186194, 28514442, 33961781]; BECN1 (BioGRID) [PMID 28205554]; BRCA1 (BioGRID) [PMID 16567799]; C1QTNF2 (IntAct/BioGRID) [PMID 26186194, 28514442, 33961781]; CAD (BioGRID) [PMID 27684187]; CALCOCO1 (BioGRID) [PMID 19324882, 21512126]; CALM1 (BioGRID) [PMID 27684187, 33961781]; CALM2 (BioGRID) [PMID 27684187, 33961781]; CALM3 (BioGRID) [PMID 27684187, 33961781]; CALML3 (BioGRID) [PMID 33961781]; CAND1 (BioGRID) [PMID 27684187]; CASP3 (BioGRID) [PMID 11593383]; CASP9 (BioGRID) [PMID 11593383].
ARNT interacts with CCND2 (BioGRID) [PMID 28205554]; CCNE1 (BioGRID) [PMID 28205554]; CD44 (BioGRID) [PMID 28205554]; CDK4 (BioGRID) [PMID 28205554]; CDK6 (BioGRID) [PMID 28205554]; CDK9 (BioGRID) [PMID 27684187]; CDKN2A (BioGRID) [PMID 28205554]; CDKN2B (BioGRID) [PMID 28205554]; CDKN2C (BioGRID) [PMID 28205554]; CHD4 (BioGRID) [PMID 32699137]; CIAO3 (IntAct/BioGRID) [PMID 28514442, 33961781]; CIC (BioGRID) [PMID 29844126]; CLOCK (BioGRID) [PMID 9576906]; CNBP (BioGRID) [PMID 27684187]; CREB1 (IntAct/BioGRID) [PMID 25609649]; CSNK2A1 (HPRD) [PMID 16129408]; CTNNB1 (BioGRID) [PMID 17220880, 27684187]; CTTN (BioGRID) [PMID 27684187]; CUL2 (BioGRID) [PMID 20049704, 24981860]; CUL4A (BioGRID) [PMID 33168788]; CUL4B (HPRD) [PMID 17392787]; CYP1B1 (BioGRID) [PMID 26944194]; DCAF15 (IntAct/BioGRID) [PMID 26186194, 28514442, 33168788]; DDB1 (BioGRID) [PMID 33168788]; DIABLO (IntAct/BioGRID) [PMID 21988832].
ARNT interacts with DNAJA2 (BioGRID) [PMID 27684187]; DNM2 (BioGRID) [PMID 27684187]; DPM1 (BioGRID) [PMID 27684187]; EGLN1 (BioGRID) [PMID 31763849]; EGLN3 (IntAct/BioGRID) [PMID 26972000]; ELAVL1 (BioGRID) [PMID 19322201]; ELOB (BioGRID) [PMID 20049704, 24981860]; ELOC (BioGRID) [PMID 24981860]; EP300 (BioGRID/HPRD) [PMID 10999956, 26944191]; EPAS1 (BIND/IntAct/DIP/BioGRID/HPRD) [PMID 9079689, 9113979, 9576906, 9704006, 11018023, 14668441 and 12 more]; EPHA2 (BioGRID) [PMID 28205554]; ERBB2 (BioGRID) [PMID 28205554]; ESR1 (BioGRID/HPRD) [PMID 9611253, 15837795]; ESR2 (BioGRID) [PMID 29509190]; FEM1A (BioGRID) [PMID 33961781]; FEV (IntAct/BioGRID) [PMID 35140242]; FGFR4 (BioGRID) [PMID 28205554]; FLOT2 (BioGRID) [PMID 27684187]; FMO1 (BioGRID) [PMID 18949049]; FOXN1 (IntAct/BioGRID) [PMID 25609649]; FOXO1 (BioGRID) [PMID 36964488]; FOXR2 (IntAct/BioGRID) [PMID 25609649, 26186194, 28514442, 33961781]; FYN (BioGRID) [PMID 27684187]; FZR1 (BioGRID) [PMID 28205554]; GIP (BioGRID) [PMID 33961781].
ARNT interacts with GLIS1 (BioGRID) [PMID 28205554]; GLIS2 (BioGRID) [PMID 28205554]; GMNN (IntAct/BioGRID) [PMID 21988832]; GNAI1 (BioGRID) [PMID 27684187]; GNAI2 (BioGRID) [PMID 27684187]; GNAS (BioGRID) [PMID 27684187]; GTF2F1 (BioGRID) [PMID 8794892]; GTF2F2 (BioGRID/HPRD) [PMID 8794892]; H1-3 (BioGRID) [PMID 27684187]; H4C1 (BioGRID) [PMID 30804502]; H4C11 (BioGRID) [PMID 30804502]; H4C12 (BioGRID) [PMID 30804502]; H4C13 (BioGRID) [PMID 30804502]; H4C14 (BioGRID) [PMID 30804502]; H4C15 (BioGRID) [PMID 30804502]; H4C16 (BioGRID) [PMID 30804502]; H4C2 (BioGRID) [PMID 30804502]; H4C3 (BioGRID) [PMID 30804502]; H4C4 (BioGRID) [PMID 30804502]; H4C5 (BioGRID) [PMID 30804502]; H4C6 (BioGRID) [PMID 30804502]; H4C8 (BioGRID) [PMID 30804502]; H4C9 (BioGRID) [PMID 30804502]; HDAC1 (BioGRID) [PMID 27684187]; HERC2 (BioGRID) [PMID 25476789].
ARNT interacts with HEY1 (BioGRID/HPRD) [PMID 10692439]; HEY2 (BIND/BioGRID/HPRD) [PMID 10692439]; HGF (BioGRID) [PMID 28205554]; HIF1A (BIND/IntAct/DIP/BioGRID/HPRD) [PMID 7836384, 8663540, 8816435, 8927054, 9079689, 9113979 and 59 more]; HIF1AN (IntAct/BioGRID) [PMID 26972000]; HIF3A (IntAct/BioGRID) [PMID 16126907, 16182248, 26160453]; HK1 (BioGRID) [PMID 25974097]; HMGB1 (BioGRID) [PMID 27684187]; HNF4A (BioGRID) [PMID 12097158]; HSP90AA1 (BioGRID) [PMID 14764593]; HSPA1A (BioGRID) [PMID 27684187, 33961781]; HSPA1B (BioGRID) [PMID 27684187, 33961781]; HSPA2 (BioGRID) [PMID 33961781]; HSPA7 (BioGRID) [PMID 27684187, 33961781]; HSPA8 (IntAct/BioGRID) [PMID 27684187, 28514442, 33961781]; HSPB1 (BioGRID) [PMID 27684187]; HSPD1 (BioGRID) [PMID 27684187]; ICAM1 (BioGRID) [PMID 25879517]; IKBKG (BioGRID) [PMID 15653678]; IRAK4 (IntAct/BioGRID) [PMID 21988832]; JUN (BioGRID) [PMID 19203995]; JUP (BioGRID) [PMID 33591636]; KLC1 (BioGRID) [PMID 27684187]; KPNA1 (BioGRID) [PMID 18187047]; KPNA3 (BioGRID) [PMID 18187047].
ARNT interacts with KPNA5 (BioGRID) [PMID 18187047]; KPNA6 (BioGRID) [PMID 18187047]; KRAS (BioGRID) [PMID 27684187]; LATS2 (BioGRID) [PMID 28205554]; LDHA (BioGRID) [PMID 25974097]; LOX (BioGRID) [PMID 33961781]; LRRC59 (BioGRID) [PMID 27684187]; LSM8 (BioGRID) [PMID 21988832]; LYN (BioGRID) [PMID 27684187]; MAD2L1 (BioGRID) [PMID 33961781]; MAP2K3 (BioGRID) [PMID 28205554, 28628118]; MAP2K5 (BioGRID) [PMID 28205554]; MAPK14 (BioGRID) [PMID 28205554]; MATR3 (BioGRID) [PMID 27684187]; MPRIP (BioGRID) [PMID 27684187]; MTA3 (IntAct/BioGRID) [PMID 21988832]; MYC (BioGRID) [PMID 28205554]; MYH10 (BioGRID) [PMID 27684187]; MYH9 (BioGRID) [PMID 27684187]; MYL6 (BioGRID) [PMID 27684187]; MYO1B (BioGRID) [PMID 27684187]; MYO1C (BioGRID) [PMID 27684187]; NANOG (BioGRID) [PMID 34592152]; NCOA1 (BioGRID/HPRD) [PMID 10594042, 12024042]; NCOA2 (BioGRID/HPRD) [PMID 12024042, 26350169].
ARNT interacts with NCOA7 (IntAct/BioGRID/HPRD) [PMID 10395741]; NCOR2 (IntAct/BioGRID/HPRD) [PMID 10395741]; NDOR1 (BioGRID) [PMID 33961781]; NF2 (BioGRID) [PMID 28205554]; NFKBIA (BioGRID) [PMID 32391793]; NONO (BioGRID) [PMID 27684187]; NPAS1 (BIND/IntAct/BioGRID) [PMID 15635607, 28514442, 33961781]; NPAS2 (BioGRID) [PMID 9576906]; NPAS3 (BioGRID) [PMID 33961781]; NPAS4 (BioGRID/HPRD) [PMID 14701734, 27472814]; NUP35 (BioGRID) [PMID 32344865]; OR6K3 (BioGRID) [PMID 24981860]; PAX7 (IntAct/BioGRID) [PMID 35140242]; PCCB (BioGRID) [PMID 33961781]; PDGFRA (BioGRID) [PMID 28205554]; PDK1 (BioGRID) [PMID 25974097]; PFKFB3 (BioGRID) [PMID 25974097]; PFKFB4 (BioGRID) [PMID 25974097]; PFKM (BioGRID) [PMID 25974097]; PIAS2 (BioGRID) [PMID 24618291]; PML (BioGRID/HPRD) [PMID 12354770, 34795231]; PPA1 (BioGRID) [PMID 27684187]; PPP1CA (BioGRID) [PMID 27684187]; PPP2R1A (BioGRID) [PMID 27684187]; PRKDC (BioGRID) [PMID 35031618].
ARNT interacts with PSMD2 (BioGRID) [PMID 27684187]; PTGES3 (BioGRID/HPRD) [PMID 11259606, 11879970]; PXN (BioGRID) [PMID 27684187]; RAC1 (BioGRID) [PMID 27684187]; RAF1 (BioGRID) [PMID 28205554]; RANBP1 (BioGRID) [PMID 27684187]; RB1 (BioGRID) [PMID 9712901]; RBX1 (HPRD) [PMID 17392787]; RELA (BioGRID) [PMID 28205554]; RPL18 (BioGRID) [PMID 27684187]; RPL19 (BioGRID) [PMID 27684187]; RPL27 (BioGRID) [PMID 27684187]; RPL35A (BioGRID) [PMID 27684187]; RPL4 (BioGRID) [PMID 27684187]; RPL7 (BioGRID) [PMID 27684187]; RPS5 (BioGRID) [PMID 27684187]; RTL10 (BioGRID) [PMID 33961781]; RTN4 (BioGRID) [PMID 27684187]; RUVBL1 (BioGRID) [PMID 27684187]; RUVBL2 (BioGRID) [PMID 27684187]; S100A8 (BioGRID) [PMID 24981860]; S100A9 (BioGRID) [PMID 24981860]; SEC61B (HPRD) [PMID 17392787]; SELENBP1 (BioGRID) [PMID 33961781]; SENP6 (HPRD) [PMID 12354770].
ARNT interacts with SFN (BioGRID) [PMID 27684187]; SHARPIN (BioGRID) [PMID 33961781]; SHMT1 (IntAct/BioGRID) [PMID 28514442, 33961781]; SIM1 (BioGRID/HPRD) [PMID 9020169, 11782478, 27472814]; SIM2 (BioGRID/HPRD) [PMID 9020169, 9271372, 11782478, 14701734, 27472814, 27684187 and 1 more]; SIPA1L3 (BioGRID) [PMID 27684187]; SLC25A11 (BioGRID) [PMID 27684187]; SLC7A5 (BioGRID) [PMID 26944194]; SLX1A (IntAct/BioGRID) [PMID 28514442, 33961781]; SLX1B (IntAct/BioGRID) [PMID 28514442, 33961781]; SMAD9 (IntAct/BioGRID/HPRD) [PMID 15231748]; SMARCA5 (BioGRID) [PMID 27684187]; SMG7 (BioGRID) [PMID 29395067]; SNRNP40 (BioGRID) [PMID 37689310]; SOX2 (IntAct/BioGRID) [PMID 35140242]; SOX6 (IntAct/BioGRID) [PMID 35140242]; SP1 (BioGRID/HPRD) [PMID 10471301]; SP7 (IntAct/BioGRID) [PMID 35140242]; SPTBN1 (BioGRID) [PMID 27684187]; STK11 (BioGRID) [PMID 28205554]; STRBP (IntAct/BioGRID) [PMID 21988832]; SUDS3 (BioGRID) [PMID 22981438]; SUGT1 (BioGRID) [PMID 27684187]; SYT7 (BioGRID) [PMID 27684187]; TACC3 (BioGRID) [PMID 21512126, 25627682].
ARNT interacts with TBL3 (HPRD) [PMID 17392787]; TEAD2 (BioGRID) [PMID 28205554]; TERF2IP (BioGRID) [PMID 34079125]; TGM2 (BioGRID) [PMID 23085038]; TIMM8A (BioGRID) [PMID 33961781]; TIPARP (BioGRID) [PMID 35439318]; TLE3 (BioGRID) [PMID 37689310]; TLK2 (IntAct) [PMID 33323470]; TMPO (BioGRID) [PMID 27684187]; TNFAIP1 (BioGRID) [PMID 21988832]; TNNC2 (BioGRID) [PMID 33961781]; TNS3 (BioGRID) [PMID 27684187]; TP53 (BioGRID) [PMID 28205554]; TRIM28 (BioGRID) [PMID 27684187, 35031618]; TRIP11 (BioGRID/HPRD) [PMID 15485806, 19324882, 21512126, 23240775]; TUBB2A (BioGRID) [PMID 20006590]; UBE2I (HPRD) [PMID 12354770]; URI1 (IntAct) [PMID 25453901]; VEGFA (BioGRID) [PMID 17413038, 25879517]; VHL (BioGRID) [PMID 24981860]; XRCC6 (BioGRID) [PMID 27684187]; ZSCAN18 (BioGRID) [PMID 33961781].
ARNT is in a complex with AHR (CORUM) [PMID 17392787]; CUL4B (CORUM) [PMID 17392787]; DDB1 (CORUM) [PMID 17392787]; EPAS1 (IntAct/CORUM) [PMID 14681455, 15653678, 23434853, 27721191, 30429208]; HIF1A (IntAct/CORUM) [PMID 8663540, 14681455, 23033253, 27721191, 30429208]; HLF (CORUM) [PMID 9113979]; IKBKG (CORUM) [PMID 15653678]; RBX1 (CORUM) [PMID 17392787]; TBL3 (CORUM) [PMID 17392787].